# heparin binding

Organism: Danio rerio
Source: Gene Ontology annotations
Aspect: molecular function
Evidence codes: IBA biological aspect of ancestor; IDA direct assay; IEA electronic annotation; ISS sequence or structural similarity; NAS non-traceable author statement

Binding to heparin, a member of a group of glycosaminoglycans found mainly as an intracellular component of mast cells and which consist predominantly of alternating alpha-(1->4)-linked D-galactose and N-acetyl-D-glucosamine-6-sulfate residues.

Genes annotated directly (5):
- fgfr1a (fibroblast growth factor receptor 1a): enables, ISS
- fgf1a (fibroblast growth factor 1a): enables, ISS
- sod3b (superoxide dismutase 3, extracellular b): enables, IDA PMID:33476796
- apoeb (apolipoprotein Eb): enables, ISS
- thbs4b (thrombospondin 4b): enables, NAS PMID:12592708

Genes annotated directly: enables, IBA (13):
- ccn1 (cellular communication network factor 1)
- ccn1l2 (cellular communication network factor 1, like 2)
- ecm2 (extracellular matrix protein 2, female organ and adipocyte specific)
- impg2a (interphotoreceptor matrix proteoglycan 2a)
- ndnf (neuron-derived neurotrophic factor)
- nell2a (neural EGFL like 2a)
- nell2b (neural EGFL like 2b)
- nell3 (NELL (neural EGFL like) family member 3)
- si:ch211-252f13.5 (si:ch211-252f13.5)
- si:dkey-32e6.6 (si:dkey-32e6.6)
- smoc1 (SPARC related modular calcium binding 1)
- vasna (vasorin a)
- wu:fc38h03 (wu:fc38h03)

Genes annotated directly: enables, IEA (8):
aplp1 aplp2 lipia lipib lrpap1 vegfaa vegfab vegfba

Identifier: GO:0008201
Parent terms: is a glycosaminoglycan binding; is a sulfur compound binding
